chemdependency
Homo sapiens, Harmonizome dataset GAD High Level Gene-Disease Associations

Set type: disease
Association: gene-disease associations curated from genetic association studies
Measurement: genetic association by data aggregation from genome-wide association and other genetic association studies

Genes (2298):
DRD2 SLC6A4 ALDH2 ADH1B OPRM1 SLC6A3 COMT DRD4 MAOA ADH1C CYP2A6 CHRNA5 CHRNA3 DRD3 CYP2E1 HTR2A GABRA2 BDNF HTR1B NPY CHRNB4 BCKDHB CNR1 GABRG2 CHRNA4
TPH1 DBH CHRNB3 CHRNB2 MTHFR GSTM1 GRIN2B OPRD1 PDYN CYP2D6 OPRK1 TPH2 GABRA6 CCK ADH4 DRD1 TNF APOE HTR2C SGCD ANKK1 PKNOX2 CCKBR CHRNA6 CHRNA2
GSTP1 GABRA1 CCKAR FAAH MAOB CRHR1 HTR1A NCAM2 ALDH1A1 GRM8 ADH7 ADH1A GABRB2 HCN1 ESR1 GSTT1 SELL SOD2 GABRB3 ACE CHRM2 ARRB2 NRG3 NTRK2 RBMS1
SLC1A2 SLC18A2 TH CHRNA7 CHRNA1 IL1B DRD5 CDH13 GABRB1 NCAM1 GRIK1 FAF1 SGCZ GAD1 GAD2 CHRNB1 NRXN1 ADH5 GRIN2A SLC2A14 AKT1 SNCA PPP2R2B HFE PENK
PCDH15 CTNNA2 CTNNA3 GRIN1 CYP2B6 NOS1 GABRG1 GRIK3 DTNBP1 GRM5 GRM7 CHRNA10 NQO1 CACNB2 GABRA4 OPRL1 CSMD2 CSMD1 GHRL CD14 SLC6A2 NYAP2 SHC3 PTPRT PTPRD
AR IL1RN HTR3B FKBP5 DDC SELE ADRA2A NPY2R PCNX1 XRCC1 KCNA3 NAT2 DCN CRHBP HNMT ABCB1 MSR1 CHRNA9 NPY1R NFKB1 IL1A SORCS1 DAB1 ERCC2 LARGE1
RIMS2 CYP1A1 CYP1A2 DAPK1 RBFOX1 KCNK2 MANEA PRKG1 CHRM1 NPAS3 GSK3B NOS3 CHAT FHIT GABRG3 GRIK2 USH2A LPP NRG1 PITX2 GRM6 GRM3 TLN2 NR4A2 SLC22A3
NRXN3 KIAA1191 ADH6 SLC37A3 PNOC KCNE1 CSNK1E NQO2 PER2 CXCL8 REN CAT SNAP25 OGG1 MTTP CLSTN2 ATP8A1 FDX1 PPP1R1B PKP1 GAL HOMER1 AKAP13 CHRND NR3C1
SOX5 RYR3 MBL2 CRY1 TAS2R38 NFIL3 POMC PTPRB GHSR COL1A1 DSCAML1 TEK SUPT3H EGF MYO18B LAMA1 HTR3A CLOCK KIF5C KCNQ1 ITGA4 SEZ6L CAMKK1 ADRA2C SORBS1
UNC5C UNC5D ADAM12 PCSK2 SETBP1 GABBR1 IL26 ADCY2 XRCC5 RIN3 WWOX ACTN2 ACTN1 DAOA ZFHX3 PPA2 DCC CDH23 RGS4 RGS6 BCL2L13 ERG XIRP2 NLGN1 SLC23A2
CHST11 GLRB EPHA7 ALDH5A1 SNCAIP ITGA11 MAML2 LRP2 RELN PRDM5 GLO1 DOCK2 IL10 KCNN3 DAB2 WDR7 GABRR2 ERCC1 SLC6A13 SLC6A11 CAMK2D RARB DDHD1 SALL4 QDPR
PAWR GRB14 KCNMA1 MAN2A1 TGFA SLC14A2 XPC CLIC5 PCTP EFHC1 ZNF138 ZNF365 ZNF366 MACROH2A1 GRK3 CHN2 CHN1 SIGMAR1 P2RX7 CPQ RORB RORA ROR1 PRND PRKG2
NTSR2 MAPK14 TBCA SLC24A3 DISC1 POU3F4 ADGRF5 JPH1 PIK3C2B PRKRA TPK1 STARD13 CHRM5 CHRM3 FGF12 PDE5A CACNA2D3 PIK3R1 DLG1 KCNH1 MTRR PTPN2 ARRB1 DLG4 IFNG
ADRA1A ADRA1D NELL1 PDE10A GRIK4 CAST BRAF GNB3 FLNB LMCD1 LPL CD109 DKK2 PLCE1 EYA2 GRM1 COL25A1 CYP17A1 MAP3K9 MAP3K7 TP53 PITRM1 SGCG LHX6 ANK2
DNAH11 SH3GL2 DSCAM MPP4 GSTT2 SYNGR1 CREB1 GALR1 RASSF2 RASSF5 TAS2R16 SEC24D KCNE4 KCNIP4 TDRD5 TACC2 ROBO2 FGFR1 CRY2 RBM6 FBLN5 SEMA5A SCN5A TGFB1 TIMELESS
FABP2 NPY5R HMGA1 OLFM3 EPHX1 CACNA1C KCNJ6 ALS2 GFOD1 NRAP CASP7 ELMO1 NDST3 NDST4 ADRB2 HOMER2 NEK11 AKR1C3 PPARG PPARA ENPEP EXO1 ROBO1 PEMT CHRNG
SLC6A7 SLC6A9 NECAB2 PLEKHG1 CAMK4 SIX3 FLT3 MBNL2 NTRK3 PCLO CARS1 ZNF92 ATP9A PTPRR CPNE4 TRIO FEZ2 GDA PTPRU PTPRG PTPRE PTPRM BIK PRKN TNFRSF1A
FYN NR1I2 PRKCA PRKCE IL6 PDE1C MIF PLCB4 CFTR MYO6 MTSS1 PTPRN2 GLI2 TACR3 TACR1 BBX NFKBIA IGF1R ARHGAP15 MSH2 RBMS3 MPDZ ASIC2 IQGAP2 SYT13
GPHN GPX1 SLC22A1 KL GPM6A F5 HS2ST1 ADORA2A KCND2 IMPG1 SERPINA1 PELI2 ADD1 DPP6 ELOVL5 TRPC5 SATB1 CAPN7 TBCE KIF13B PDE4B PDE4D MTR ITGA9 ITGA2
ITGA5 CHST8 CHST1 CHST2 ITGAV ITGAE CKS1B ART3 CADPS2 CPEB3 ABAT OPA3 CALM2 DLGAP2 DLGAP1 PTPN13 PTPN14 CAMKK2 TDG TAGLN DLEC1 ALPL PECR PSMB7 PSMB4
CRIPTO COL14A1 SNAP91 SLC18A3 RAB33B SLC17A5 SLC17A3 DENND2B ST7 PPP3CA PPP3CC ADRA2B SYT8 MTCH1 SYT1 FUBP3 SCHIP1 PDE11A FBXO10 FBXO11 CNGB1 PLA2G6 EPB41L3 EPB41L2 GSDME
PACRG LMX1A CNR2 ADAM11 ADAM17 ADAM18 PCSK6 SAMSN1 CDC34 PPP1R13B TMC5 LAMB1 ATP7B MPHOSPH6 ASTN2 ADCY8 DDI2 XRCC3 MEIS2 MEIS1 OPTN OPTC MCCC1 ACACA ACACB
LHPP REG1A BCL9 BCL6 CLMP SERPINB8 CPLX2 HLA-B HLA-A GLIPR2 ACTN3 ACTN4 HEMK2 ABLIM2 GSTZ1 RAB6B SPTA1 NAT1 ADGRL3 LMAN1L EAF2 FOXF1 RNGTT IQCN RTN1
CLUL1 FECH SLA NOTCH2 RAPGEF3 ROS1 ADIPOR2 MARK1 WDR17 NPTXR PGBD3 AGPS PGPEP1 GPC5 GPC6 ALDH3A2 ALDH3A1 CEP43 RAB27B LSAMP TRIM9 TRIM2 CSF1R ATXN8OS PAM
THRB CDH20 CDH26 MOG ERCC6 RGS5 RGS7 RGS2 RGS8 RGS9 FAT3 COL27A1 SOS1 ALDH1B1 SMARCC1 SLC38A1 OCA2 SDCCAG8 NCOA2 NCOA3 NCOA1 NCOA6 ERO1A CBLL1 FBN1
AOAH PGR OR4D1 FANCC FANCA ADGRD2 HOXA9 MTX2 FUT2 ATP10A ATP10D KRIT1 WWP2 TMEM94 WASHC5 GNE POGZ NRCAM LYN PRH1 NR5A2 VAV3 TP63 NR6A1 RABGEF1
USP10 USP15 VWF NRP1 GSTA1 SYNPO2 DMRT1 HS6ST1 HS6ST3 YWHAH PLD1 DOCK1 SCUBE2 PPIF PDE7A EPHA5 COL9A1 TF TG SRSF11 NECTIN1 SULT1E1 BBOX1 SLC4A7 SLC4A2
KNTC1 ITGB3 ITGB2 ITGB8 AICDA MAT1A EXT2 MAP3K20 CEL SCN9A ABCB8 GADD45G MAML3 HERC3 HERC2 MKNK1 OSBP2 LRP5 HLA-DOB STIM2 MAP2 C8A MAP6 TEAD1 PTPN22
DAAM1 DMRTA1 ANKMY1 HK1 MSRA TBX1 XBP1 AFG2A PPHLN1 GDAP2 CDCA2 CDCA5 MUC7 SPRED2 UBE2R2 MDGA1 FDFT1 IGF1 ZNF335 NTF3 UGDH SLCO1A2 CXADR MAD2L1 GALNS
KRTAP17-1 ZFP90 PTDSS1 CEMIP AADAC COL6A1 PCM1 LRRK2 MRPL10 MRPL19 NBN ADARB2 ADARB1 THBD CNGB3 CPVL LIN7A IMMP2L NFATC2 PCDH10 KISS1 COL17A1 NRIP1 VTI1A SH3GLB2
CHI3L2 HELQ TEKT1 FOS IL19 IL15 PINX1 MS4A7 ZNF142 ZNF148 DSC3 VWA8 SOD1 SORCS2 SORCS3 RRH MAPK3 MAPK1 MAPK9 CCL15 SERPINA6 SYNPO HPSE2 ALMS1 RASGRP3
LRRN3 NEDD9 P2RY12 RUBCN WNT7A BUB1 CRHR2 APBB1IP PHF2 INPP4B OR1E1 PREP ENTPD1 SNAPC4 ODF2 ODF1 TMEFF2 APBB1 GABRR1 HSD17B2 HSD17B3 PARD3 CNOT4 SLC29A1 RFC1
ERCC4 CD244 PFKM SSR2 ZFPM2 CDH11 CDH10 CDH12 CDH19 CDH18 TREH CPA2 CPA6 NPHS2 ABL1 CD53 SRP54 CD5L HIPK2 CTBP2 GAR1 SC5D MTIF2 PINK1 CAMTA1
F2RL2 ERO1B ELAPOR1 TAC1 KRAS SPO11 UGT8 UGT2B17 RPL7 APAF1 HOOK1 CAMK2A CAMK2B JAK2 JAK1 PRKDC MKRN1 LHFPL2 TLL1 RIMS1 KLRG1 KLF3 KLF1 SFSWAP MAP3K13
NMT2 KIAA1958 MRPS18C EPRS1 NUP214 NUP210 BICRA PCP4 MFHAS1 NOX4 UBE3B AUTS2 CLTCL1 CRTAC1 PKHD1L1 LAPTM4B CXCR2 PRSS1 RB1 AQP2 AQP9 ETNPPL ADORA3 RAD51B COL21A1
SPOP TP53BP1 TP53BP2 S100A11 CACNA2D1 KLHL2 KLHL1 TNXB TNXA IRAG2 SYNE1 SYNE2 UBQLN1 ULK2 TNR TNN UBL3 STK10 HCRT SV2C SV2B IL22 BMAL1 PLCG2 PSMD1
DHDDS DKK3 RABGGTB ADCY7 HDAC1 HDAC9 CST5 PHKB EPB41L4B EPB41L4A GP5 GP6 MAN1A1 MAN1A2 PRDM4 CTLA4 SYN2 SYN3 NPY4R NMT1 DNAH12 SLC14A1 SLC13A4 RGS17 RGS18
PSAP MYO3B PAMR1 SMAD3 FYCO1 MGRN1 APP IGFBP5 CLIC4 BRDT BRD1 CALCRL OLR1 ABCG8 PKD2 PKD1 KCNK9 SCAF11 GNA14 GNA12 GNA13 MAU2 SULF1 KIAA1549 FNDC1
PALMD ATP6V0A4 ACOX2 MATN3 EBF2 EBF1 KRT1 RECK SPTBN5 SPTBN4 SPTBN1 TFAP2B RPA3 RPA2 RREB1 PHC2 FOXP1 GLB1 YAF2 EDIL3 UBE2D3 SAP130 APOB NUFIP1 FBXO33
UNC79 KIAA0513 APBA1 APBA2 PTPRZ1 TTBK2 MRPL46 NEK6 NEK3 STAB2 AURKA CAV3 MRPS23 ZHX2 HS3ST4 HS3ST2 ZP4 HTR2B ME3 MPZL1 CPE CPZ DOC2B HHIP GABRQ
GABRE GABRD TM9SF2 OR3A3 PLA2G4A DELEC1 SMYD1 SMYD3 ACVR2A MTOR HIP1 HSF2 RORC B4GALT1 TRRAP CRYGEP PPP2R1B NAV3 NAV2 LIG3 CSPG4 TAF4 HMOX1 ALAD IL12B
RPIA ATP5IF1 PRNP SCLY MGST2 MGST3 GMDS LSS ZFP62 CDON DEFB114 PDGFRB PDGFRA RELCH FAM234B QSOX1 ACSM3 TRIM29 NTSR1 ATXN10 NAP1L4 IL1RAP FZD3 TARBP1 PTGDR
WDFY3 ALOX5AP MMD SLC24A4 EXOSC6 TULP4 IFI16 LRRFIP1 LRRFIP2 SUN1 H3C2 ABCA12 ABCA13 ADAMTS8 CDH8 CDH2 SP100 PARN SCN3A SLC7A8 SLC7A7 GABPB2 FADS2 ALDH6A1 JPH2
JPH3 PAPPA PIK3C2A ARMH4 DLG2 DLG5 SHTN1 AP1S3 FUT3 PNMT FUT9 FUT8 STARD4 F13A1 ETS2 CHRM4 MGAT1 MGAT5 MMP9 MMP2 MMP3 USP32 PPFIBP1 PPFIBP2 JUN
RHBDF1 CTNND2 IL36RN NPAS2 PURB NFAT5 FGF14 CYP2C19 KCNJ16 PUM1 COL22A1 CYP2J2 APOL3 NOS2 XYLT1 ITPKC ITPKB ITPK1 COL5A2 ASAH1 CETP MIPOL1 EPN2 TFDP1 BCAS1
SLC8A1 SLC8A3 GALNT13 GALNT10 LIMK2 PPL PTBP3 PTBP2 CACNA2D4 RFC3 PIK3R3 CGA ADA2 CECR2 ABCD3 DGAT2 GRAP2 KCNH5 KCNH7 KCNH2 BIN2 EVC CELSR1 SVIL RRAS2
C4BPB PTPN5 GPNMB AGPAT3 FOXO3 NCKAP5 CDC25A TMPRSS15 LRIG1 ST18 SDHB ADRA1B CAPZB TOMM7 GSTO2 GSTO1 TGM3 BARD1 RALY RALB RALA DIDO1 RAB28 SLC22A5 GLRA1
XPR1 PADI2 PADI4 ATP6V1C2 ATP6V1C1 TBXAS1 INPP5D MSANTD4 ADAM23 ADAM22 ANXA2 ANXA4 POU5F1 PYGL PFAS PMS2 HUNK GRIP1 PGM1 PPP1R12A PPP1R12B NEDD4L NTNG1 KCNK13 TCN2
AHSG ERAP1 EGLN3 EGLN2 DNAH7 DNAH9 CALD1 CSTF1 CLNK CDYL2 CDC14A UCHL5 ZNF407 EFEMP1 WNT5A PAPSS1 TXN PAPSS2 TXK MYOZ2 WRN TCF12 ANPEP POLE POLK
PRC1 LPA DDAH1 GALNT6 GALNT2 KIF17 PSEN1 KIF1B LOXL1 VIPR2 SLC25A21 PSTPIP1 POFUT1 SNX13 SNX10 NEUROD4 MAP4K3 NEFM NEFL PXK KLRA1P CLASP2 NELFA XPO5 XPO6
XPOT NFRKB SLIT3 SLIT2 MYRIP PDE8B DBI MANBA TCF4 AMPD3 AP3S1 AXIN1 CD33 CD34 APCDD1 TOPORS ACADS KAT2B SUCO ADAMTS13 ADAMTS12 ADAMTS14 ADAMTS16 ADAMTS18 FCGR3A
FCGR3B ALDH1A2 EYA4 WFDC11 CTIF TSC2 OR52A1 RASGRF2 NCS1 GALNT17 PRPF18 DSPP NPR3 POLR1A GRM4 GRM2 ELL2 TPO HRK OSBPL10 CDKAL1 CYP4B1 FLT4 FLT1 TSHR
PPP4R1 MAP3K8 MAP3K4 MAP3K5 KRTAP4-5 ST8SIA4 FLACC1 IL23R LCK RNASE6 TOP2B ECPAS FGF5 FGF2 SDC2 LEP XYLB NUMA1 DGKH DGKI DGKB DGKG DGKD CNDP1 EMCN
TECTB VEGFC ANKH FOLH1 ANK1 ANK3 CENPE DHX30 DHX35 CABIN1 EZH2 MRRF CDK5R1 EPHB1 RYR2 SLC10A2 UGGT2 KIAA1755 GPA33 MC2R SLC2A10 POFUT3 NWD2 TENM2 TENM4
ARHGEF28 STEAP2 IL18R1 GABARAP CBL SLC22A4 PRDM1 PRDM2 SLC22A9 ADCYAP1 RXRG RXRA ABCA6 ABCA4 ABCA1 SPON2 SPON1 SCN8A NCK2 FBN2 ITIH5 RAD52 MYL5 MYL2 SPTB
SNTG1 MYLK SURF1 SURF4 CORO2B STK31 DNAH3 PLXNA2 PLXNA4 CSNK2A2 GYS2 ETV7 ETV6 MRPL2P1 CDR2 GAP43 SDK1 GRP XPA NAALAD2 DPYSL2 DPYSL3 TMC1 CPLX1 PBX1
CLCN1 CLCN6 CLCN4 GALR3 GALR2 UTRN MRPL22 RNF138 MYO1E MYO1A BCR LGALS2 NMU MYO10 LGTN BMP6 BMP5 TERF2 CHD1 CHD2 CHD6 TTC6 TTC3 PRDM16 PRDM11
GRIN2C BCAT1 VSX1 DIO2 IL2RB ZFYVE26 CDK14 BFSP1 MMP20 HLA-DRB1 COLQ OXT TBC1D4 TBC1D5 IL6R CNOT6L ITGB3BP PARD6G GNAS GNAL CRYGA CRYGB CRYGC CRYGD NMNAT2
NMNAT1 MSI2 MGMT RNF4 HYDIN GNRH2 PELP1 SEC24B NUDT12 STX8 KIF2A BRCA1 KYNU UVRAG ATP8B4 NEUROG2 TRIM44 TRIM42 DTNA PDE4DIP LATS2 MCOLN2 TAF1B F2 CHL1
MAD1L1 TTLL1 TRDN MCC SAXO6 MDM4 CPB2 CPB1 CRH RTN4IP1 CR1 BMAL2 AOX1 KCNE2 C1QB BCHE USP13 SREBF2 CIT CUBN SLC28A2 SLC28A3 EVL BACH2 WSB2
RPS6KA2 RPS6KA5 SPP1 CA14 CA10 RAB20 GLRA3 GLRA2 ELK3 ARPP21 TPM1 TGFBR2 TGFBR1 PER3 PER1 GNAO1 PRLR EDDM3A EDDM3B EIF4G3 TLK2 PRODH TGFBRAP1 PCDH9 RPL34
PCDH7 ATF5 ATF2 PLPP1 PTGER3 STK4 DRP2 TNFRSF8 GUCY2D SLC2A13 GSG1 PLSCR4 OXTR ADAMTSL1 CYP1B1 HAS2 NFKBIL1 PMF1 CYP4F11 TRPV1 IARS1 FGFR2 FGFR3 PTGFR NDUFA5
NDUFA8 CRIM1 PATJ FMN2 ARHGEF10 ARHGEF11 ARHGEF12 RET RBM5 CAD ARSA ARSB CEPT1 CA6 OGN FBLN2 FBLN1 SEMA5B LYNX1 ZNF230 TRAM2 TGFB2 MTERF1 TGFBI NR2C2
TNIP3 NR2C1 MYOM1 FBXO3 YWHAZ GOSR2 FLI1 GPR26 SIRT1 SLC20A2 CARTPT TNFSF11 DIRAS2 CROT ASPA CIITA SSTR5 WNK1 LRRC2 TNIP1 LBP SNX4 FANCD2 AKR1C1 GABRA3
DOCK3 GRIA1 DOCK4 CFAP92 CNN3 OLFM1 ESRRB LRPPRC ASB17 MACF1 TNC GCSH PML DICER1 AQR COL8A1 CBLB DNALI1 KREMEN1 NOL4 CDC45 DPYD TCL1A NUDT1 MEF2B
MEF2A EPHX2 CSMD3 KTN1 SLC16A7 CACNA1H CACNA1A CACNA1B CACNA1D CACNA1E BMP8B TTL SLC15A1 PAX5 PAX6 PAX9 PAX8 DDR2 PDE7B ZNF106 KCNJ3 KCNJ1 PEX14 CALN1 CRMP1
AVEN TEC FAM3C OSBPL8 OSBPL3 OSBPL7 OSBPL5 LMO1 LMO7 ATPAF1 PSMC1 WT1 NME7 NME8 TIAM1 TIAM2 GLCE GSTM3 TPST1 DUSP16 DUSP10 SQSTM1 TMF1 VDR ATP8A2
UST NRAS PACS1 SBNO1 P4HA1 NF2 NF1 ATXN1 AREL1 LEPR LASP1 SYNJ2BP SCARB1 MYBPC3 MYBPC1 TRPC4 TBX15 NOD2 TPD52 PZP TCF7L1 TCF7L2 GBF1 BICC1 DDO
ERN2 ERN1 MDH2 TERT CASP6 CASP5 CASP9 PKD1L1 PKD1L2 PKD1L3 HYAL4 KCNB2 KCNB1 CNTNAP2 IRAK2 CEP295 TNKS ACVR1B FTO ZDHHC2 ZDHHC6 MITF PPFIA2 RYBP RTN4
RTN3 HGD PKP4 RAB10 RAB17 LSM1 DCBLD1 SEC23A SEC23B GAN PON1 SCOC GFRA1 SNX9 GLUD1 UGT1A8 UGT1A9 CD163 MUC2 MUC6 DNASE1L3 ATE1 AIG1 FGL1 TRIM15
UQCRFS1 AKR1C4 NXPH2 NXPH1 PRELP PPARGC1A NUP50 SPINK1 HTR5A CCN4 TRIM36 ADA ADK H2AC4 CELF4 CELF2 ADAM32 EMSY PPARD SMARCAL1 PLAGL2 LRRTM4 LRRTM1 LRRTM3 AGMAT
SERPINA11 COBL SEMA6A SCN2B SCN2A BABAM2 ATP11A HPCAL4 FBXL7 SLC26A8 HTT EFNA5 PPP3R2 COLEC12 PAICS BNIP3 NAB1 JAG1 CHRNE USP25 ADAMTS6 CCSER2 ADAMTS9 ARHGEF3 CDH4
CDH7 ESRRG FGD3 MERTK SLC5A1 SLC5A7 SLC6A6 SLC6A5 EQTN MAPRE2 ENAH SEPTIN8 FGF23 FGF20 HMGXB4 HTR6 HTR7 ST14 NELL2 SPOCK3 FNBP1 TRPS1 GCLM GCLC NR3C2
MYO7A LOC284395 CSRP1 PDE6C PDE6H ALK RFT1 NFE2L3 STK17B CYB5R1 TGFBR3 SOX6 KLRC1 KLRC2 TGOLN2 INHBA OSBPL1A NCALD BTAF1 BAZ1B ABCC4 ABCC3 RYR1 GOLGA1 GOLGA3
ENPP2 ENPP3 DNM1 ZNF282 ELF1 DNM1L FOLR1 HMGCLL1 RIT2 COL4A4 COL4A3 COL4A2 COL4A1 HLF MCF2L IPO11 IPO13 MCM10 XPNPEP1 PAPLN EIF2B3 MYT1L SMOC2 CADPS MYCBP
HABP2 NDRG1 NDRG4 CLNS1A SRF SF3B3 EIF2AK3 LOX PIGB PIGN PIGO COL19A1 HNF4A AKAP7 AKAP9 OVGP1 DNAJC8 DNAJC9 CDK5RAP2 ATP6V1B2 P2RY6 MEP1B ANGPT2 HAAO USH1C
CES2 FAM3B SHC1 ERBB4 VPS41 KLF12 GBE1 NDUFS8 MICAL2 MICAL3 CLTA CPNE5 DNMT3B AAK1 ZDHHC11 PRKAG2 ZNF175 PTEN DNAI1 DNAI2 HINT1 EEF2 LIPA LIPC HDC
ARFGAP3 SLC4A10 ICA1 NARF LRBA PPP2R5C CAPN13 SLC35D1 AFDN MLLT1 MLLT3 OAS3 OASL CCIN PEX2 GNAI3 RRAGD PTPRS PTPRO PTPRK PTPRJ DMP1 TLE1 LTBP1 SLC25A16
SLC25A13 VIP VIT STAR CLDN1 IRF2 SNX27 ZBTB16 BID RAB15 TNFRSF1B HPRT1 FOSL1 FOSL2 CHRD ERBIN CCR6 WNT11 AKR1D1 PDE9A LRP1B DAP BICD1 BBS4 ESM1
AGL AGT NPHP4 CTH PAK5 PAK1 KCNG4 GAS7 SCN10A ACTA1 CLGN SMARCA2 FYB1 COL6A3 CUL1 ANXA13 MRPL1 MEOX2 CATSPER2 MAPKAP1 TRHDE GRB2 POLR2B ATP12A EEF2K
TOR3A CYP3A4 CXCL14 ING5 ACP1 CACNA1S AMPH ACP3 PRSS12 HLA-DRA BTRC MTMR7 OR11A1 FARP2 FARP1 STXBP6 CDK5 RERE PRKCH PRKCB PRKCD PRKCQ PPIL3 KCNAB1 SYK
MORF4L1 IL4 IL2 DPP10 TLR2 TLR5 JAZF1 SSBP3 SSBP2 COL23A1 RPH3AL MYH10 MYH13 LEF1 PGC PDE1A IVNS1ABP ADAR SF3A1 SF3A2 TMEM9 CEMIP2 RXYLT1 SLAMF1 CCNT1
CCNT2 RUNX2 RUNX1 SLC9A2 PLCB1 ESR2 TBX5 BDP1 FAP FAH GUCY1A2 MNAT1 SEMA3A SEMA3E GLP2R HEBP1 OPCML ADGRB3 LSP1 TOX CNOT2 RNMT SLC12A5 SLC12A3 SLC12A2
SLC12A8 IRAG1 SLC11A2 STK24 ATP5PB PSME4 NUP42 GMPS CDS2 OVOL1 GSR GSN ATP2B2 ATP2B4 GOLPH3 CTNNBL1 HSF2BP SORL1 DLC1 CNTFR CABYR SASH1 SAA2 NLK NLN
ELOC PPM1G PPM1F PPM1D PPM1B PPM1A GCFC2 C3 AP3B1 BLNK IL1R1 PTN ITPR3 ITPR1 LAP3 OPN4 HIVEP1 HIVEP3 ARHGAP10 IL7R ZNF124 TRIP12 HSBP1 MSH3 MGLL
PACSIN2 RAI14 RNF144A PHTF1 DAD1 WNT9B FASLG ABCB11 RBPMS MOV10L1 PRG3 LTA TINAG LTF HNF1B PTK2B MKLN1 PROM1 CNTN3 CNTN1 CNTN6 CNTN4 CNTN5 CDC42BPB UBE2E3
CDKL1 CDKL3 CRYBG1 POU2F3 POU2F1 PCCA BMPR2 ZBTB21 ATP6V1G2 SDR16C5 CBS PRDM6 AFG1L METAP1 TBC1D1 TBC1D7 ALDH9A1 DYSF TAF15 LAMA2 ABR PKHD1 SHPRH SH3BP4 SH3BP5
SH3BP2 CCHCR1 KAT6B UGT2B7 NGEF CMKLR1 SCAMP1 ZNF445 ZNF440 ZNF441 SERAC1 AP1G1 RAB35 RAB31 RAB3C PDCD6IP EMILIN2 PPP2R2C SYNPR TTK FOXC2 SRPK1 SRPK2 BDKRB2 UXS1
RPN2 NOSTRIN ASB5 DLST UGT1A10 ACYP2 TPP2 DECR1 ABCC12 ABCC13 HIP1R GRID1 GRID2 CYP2C8 DHFR LPIN2 SLC1A1 BAZ1A SLC2A9 SLC2A5 CEACAM3 ADD3 ADD2 CWC27 FMO5
STX11 STX18 STK39 GOT1 ELOVL6 ELOVL2 RBL1 SEMA4D ZNF224 KCNQ5 KCNQ3 HTRA1 HTRA3 BZW2 RAD18 RSU1 LDB2 ADGRG6 PLEKHA2 TRPC7 MGAM VN1R1 MYH7 CNNM1 CNNM2
PIP5K1B COL24A1 GPR39 APLP2 CAPN2 CAPN9 CLDN10 CLDN14 JRK BCL11A C1GALT1 MAN1C1 GM2A AK7 AK5 PANK1 NFASC GPX4 PARVB ARVCF YAP1 TUBGCP3 BANP KIF13A AVPR1B
AVPR1A SPTAN1 YPEL1 EIF4E USP3 USP7 NIN MYO5C MYO5A GBP4 OTOA STAT4 STAT3 STAT1 BMPR1B SUCLG2 MEGF10 CD2AP CPS1 BTBD9 ATRN NFIC NFIA
